GO term: MutLbeta complex binding
Species: Gallus gallus
Database: Gene Ontology annotations
Description: Binding to a MutLbeta mismatch repair complex.
Identifier: GO:0032406
Parent terms: is a mismatch repair complex binding
Aspect: molecular function
Evidence codes: IEA electronic annotation

Genes annotated directly (2):
- MCM8 (minichromosome maintenance 8 homologous recombination repair factor): enables, IEA
- MCM9 (minichromosome maintenance 9 homologous recombination repair factor): enables, IEA
